GO term: oxidoreductase activity, acting on CH or CH2 groups
Species: Pseudomonas aeruginosa PAO1
Database: Gene Ontology annotations
Description: Catalysis of an oxidation-reduction (redox) reaction in which a CH2 group acts as a hydrogen or electron donor and reduces a hydrogen or electron acceptor.
Identifier: GO:0016725
Parent terms: is a oxidoreductase activity
Child terms with annotated genes: oxidoreductase activity, acting on CH or CH2 groups, NAD or NADP as acceptor (5); oxidoreductase activity, acting on CH or CH2 groups, disulfide as acceptor (6); oxidoreductase activity, acting on CH or CH2 groups, quinone or similar compound as acceptor (3); formate dehydrogenase (cytochrome-c-553) activity (1); oxidoreductase activity, acting on CH or CH2 groups, with an iron-sulfur protein as acceptor (2); epoxyqueuosine reductase activity (1)
Aspect: molecular function
Evidence codes: IEA electronic annotation

Genes annotated directly (1):
- PA1779 (assimilatory nitrate reductase): enables, IEA

Further genes annotated to more specific terms (15):
nrdJa, PA4950, fdnI, nrdB, nrdA, nrdG, lytB, PA5181, fdnG, nrdJb, xdhA, ispG, nrdD, dapB, fdnH
